Organism: Caenorhabditis elegans
Source: Alliance of Genome Resources curated wild-type expression
Further genes annotated only to more specific terms: 565

Genes expressed here (52):
- aakg-5 (CBS domain-containing protein): (Nematoda Life Stage, in situ reporter) PMID:24516399
- ins-25 (INSulin related): (Nematoda Life Stage, in situ reporter) PMID:23539137
- jun-1 (BZIP domain-containing protein;Transcription factor jun-1): (Nematoda Life Stage, in situ reporter) PMID:23586691
- lin-39 (Homeobox protein lin-39): (Nematoda Life Stage, in situ reporter) PMID:18981268
- ppm-2 (putative protein phosphatase 2C T23F11.1): (Nematoda Life Stage, in situ reporter) PMID:24810406
- ztf-26 (C2H2-type domain-containing protein): (Nematoda Life Stage, in situ reporter) PMID:23586691
- daf-28 (uncharacterized protein): (Nematoda Life Stage, in situ reporter) PMID:23539137
- mau-2 (Maternal uncoordinated protein 2): (Nematoda Life Stage, northern) PMID:15539489
- ins-36 (INSulin related): (Nematoda Life Stage, in situ reporter) PMID:23539137
- ins-5 (Putative insulin-like peptide beta-type 6): (Nematoda Life Stage, in situ reporter) PMID:23539137
- fkh-7 (Fork-head domain-containing protein): (Nematoda Life Stage, in situ reporter) PMID:23586691
- myrf-1 (Myelin regulatory factor homolog 1, N-terminal): (Nematoda Life Stage, in situ reporter) PMID:21989027
- aakg-4 (CBS domain-containing protein): (Nematoda Life Stage, in situ reporter) PMID:24516399
- ins-35 (INSulin related): (Nematoda Life Stage, in situ reporter) PMID:23539137
- nhr-1 (Nuclear hormone receptor family member nhr-1;Nuclear receptor domain-containing protein): (Nematoda Life Stage, in situ reporter) PMID:38356318
- ins-13 (INSulin related): (Nematoda Life Stage, in situ reporter) PMID:23539137
- ckr-1 (G-protein coupled receptors family 1 profile domain-containing protein): (Nematoda Life Stage, in situ reporter) PMID:34766905
- sox-2 (HMG box domain-containing protein;Transcription factor sox-2): (Nematoda Life Stage, in situ reporter) PMID:23586691
- ins-28 (INSulin related): (Nematoda Life Stage, in situ reporter) PMID:23539137
- aak-2 (5'-AMP-activated protein kinase catalytic subunit alpha-2): (Nematoda Life Stage, in situ reporter) PMID:24516399
- syd-9 (Zinc finger protein syd-9): (Nematoda Life Stage, in situ reporter) PMID:23586691
- unc-86 (Transcription factor unc-86): (Nematoda Life Stage, in situ reporter) PMID:23586691
- ins-11 (B-chain-like peptide): (Nematoda Life Stage, in situ reporter) PMID:23539137
- unc-62 (Homeobox protein unc-62): (Nematoda Life Stage, in situ reporter) PMID:23586691
- ins-3 (putative insulin-like peptide beta-type 3): (Nematoda Life Stage, in situ reporter) PMID:23539137
- ceh-13 (Homeobox protein ceh-13): (Nematoda Life Stage, in situ reporter) PMID:18981268
- ins-8 (INSulin related): (Nematoda Life Stage, in situ reporter) PMID:23539137
- pnc-1 (nicotinamidase): (Nematoda Life Stage, in situ reporter) PMID:19820182
- uggt-1 (UDP-Glucose Glycoprotein glucosylTransferase): (Nematoda Life Stage, in situ reporter) PMID:22073243
- ins-7 (Insulin-like peptide 7;putative insulin-like peptide beta-type 4): (Nematoda Life Stage, in situ reporter) PMID:23539137
- hrpu-2 (RRM domain-containing protein): (Nematoda Life Stage, in situ reporter) PMID:29217678
- ins-1 (Insulin-like peptide INSL5): (Nematoda Life Stage, in situ reporter) PMID:23539137
- lron-6 (eLRR (extracellular Leucine-Rich Repeat) ONly): (Nematoda Life Stage, in situ reporter) PMID:22138642
- ins-4 (putative insulin-like peptide beta-type 1): (Nematoda Life Stage, in situ reporter) PMID:23539137
- ins-9 (INSulin related): (Nematoda Life Stage, in situ reporter) PMID:23539137
- ins-38 (pseudo): (Nematoda Life Stage, in situ reporter) PMID:23539137
- nhr-46 (Nuclear Hormone Receptor family): (Nematoda Life Stage, in situ reporter) PMID:23586691
- daf-16 (Forkhead box protein O): (Nematoda Life Stage, in situ reporter) PMID:23586691
- ins-26 (INSulin related): (Nematoda Life Stage, in situ reporter) PMID:23539137
- daf-19 (RFX-like transcription factor daf-19): (Nematoda Life Stage, in situ reporter) PMID:23586691
- dmd-6 (DM domain-containing protein): (Nematoda Life Stage, in situ reporter) PMID:23586691
- ins-10 (INSulin related): (Nematoda Life Stage, in situ reporter) PMID:23539137
- aakb-1 (5'-AMP-activated protein kinase subunit beta-1): (Nematoda Life Stage, in situ reporter) PMID:24516399
- egl-13 (HMG box domain-containing protein;Transcription factor egl-13): (Nematoda Life Stage, in situ reporter) PMID:23586691
- ins-12 (INSulin related): (Nematoda Life Stage, in situ reporter) PMID:23539137
- dyb-1 (Dystrobrevin-1): (Nematoda Life Stage, in situ reporter) PMID:22131396
- ins-16 (INSulin related): (Nematoda Life Stage, in situ reporter) PMID:23539137
- nmgp-1 (Neuronal Membrane GlycoProtein): (adult hermaphrodite Ce, in situ reporter) PMID:34816431
- sea-2 (Signal element on autosome protein 2): (Nematoda Life Stage, in situ reporter) PMID:21471153
- ins-14 (INSulin related): (Nematoda Life Stage, in situ reporter) PMID:23539137
- ins-17 (Insulin-like peptide 17): (Nematoda Life Stage, in situ reporter) PMID:23539137
- ins-15 (INSulin related): (Nematoda Life Stage, in situ reporter) PMID:23539137

Structure: nerve ring neuron
neuron that has neural processes in the nerve ring.
Identifier: WBbt:0006974
Parent terms: is a somatic neuron
Child terms with annotated genes: AVL (39); AQR (69); RIH (42); PVX (5); PVT (138); PVR (47); VB1 (33); DVC (56); DVA (80); RIS (54); RIR (24); URA (43); URY (41); SMD (92); SMB (39); SIB (47); SIA (60); SAB (55); SAA (44); RME (70); RMD (76); RIB (46); RIM (58); ADA (42); AIM (62); AIN (47); AVH (40); AVJ (46); AVK (53); BDU (65); PVP (40); RIA (48); RIC (55); RIF (46); RIG (51); RIP (26); RIV (50); RMF (29); RMG (40); RMH (30); SDQ (69); URB (41); URX (83); PVQ (93)
